Organism: Homo sapiens
Source: CellMarker 2.0
Tissue: Adipose tissue
Condition: normal

Marker genes (3):
- ACTA2 (actin alpha 2, smooth muscle): experiment (PMID 34380013)
- MYH11 (myosin heavy chain 11): experiment (PMID 34380013)
- TAGLN (transgelin): experiment (PMID 34380013)

Cell type: Vascular smooth muscle cell(VSMC), Adipose tissue
Cell Ontology: CL:0000359
Papers: Spatial mapping reveals human adipocyte subpopulations with distinct sensitivities to insulin. Cell metabolism 2021 (PMID 34380013)
